Disease: Mouth Neoplasms
Species: Homo sapiens
Database: DisGeNET, all sources
UMLS: C0026640
Class: Neoplastic Process

Score 0.3 or more (54):
- TP53 (tumor protein p53)
- PTGS2 (prostaglandin-endoperoxide synthase 2)
- HRAS (HRas proto-oncogene, GTPase)
- CDKN2A (cyclin dependent kinase inhibitor 2A)
- MGMT (O-6-methylguanine-DNA methyltransferase)
- SFN (stratifin)
- KRAS (KRas proto-oncogene, GTPase)
- SOD2 (superoxide dismutase 2)
- ADH1B (alcohol dehydrogenase 1B (class I), beta polypeptide)
- ADH1C (alcohol dehydrogenase 1C (class I), gamma polypeptide)
- ADH7 (alcohol dehydrogenase 7 (class IV), mu or sigma polypeptide)
- ANXA1 (annexin A1)
- ANXA2 (annexin A2)
- ANXA5 (annexin A5)
- ATP7B (ATPase copper transporting beta)
- CRYAB (crystallin alpha B)
- CYP1B1 (cytochrome P450 family 1 subfamily B member 1)
- DSPP (dentin sialophosphoprotein)
- ENO1 (enolase 1)
- FGA (fibrinogen alpha chain)
- GAPDH (glyceraldehyde-3-phosphate dehydrogenase)
- HMGCS2 (3-hydroxy-3-methylglutaryl-CoA synthase 2)
- HOXA5 (homeobox A5)
- HOXD10 (homeobox D10)
- HOXD11 (homeobox D11)
- HSPA8 (heat shock protein family A (Hsp70) member 8)
- HSPB1 (heat shock protein family B (small) member 1)
- ICAM1 (intercellular adhesion molecule 1)
- IL18 (interleukin 18)
- KRT6B (keratin 6B)
- LGALS7 (galectin 7)
- MT1A (metallothionein 1A)
- PGAM1 (phosphoglycerate mutase 1)
- PIK3CA (phosphatidylinositol-4,5-bisphosphate 3-kinase catalytic subunit alpha)
- PPIA (peptidylprolyl isomerase A)
- PTK2 (protein tyrosine kinase 2)
- SERPINB3 (serpin family B member 3)
- CCL2 (C-C motif chemokine ligand 2)
- TIAM1 (TIAM Rac1 associated GEF 1)
- TPI1 (triosephosphate isomerase 1)
- TSC1 (TSC complex subunit 1)
- TSC2 (TSC complex subunit 2)
- UMPS (uridine monophosphate synthetase)
- VDAC2 (voltage dependent anion channel 2)
- NAMPT (nicotinamide phosphoribosyltransferase)
- LAMC3 (laminin subunit gamma 3)
- NDRG1 (N-myc downstream regulated 1)
- RACK1 (receptor for activated C kinase 1)
- GPN1 (GPN-loop GTPase 1)
- SIRT3 (sirtuin 3)
- MRPL13 (mitochondrial ribosomal protein L13)
- PRTFDC1 (phosphoribosyl transferase domain containing 1)
- CLPTM1L (CLPTM1 like)
- CDKN2B-AS1 (CDKN2B and CDKN2A antisense cis and trans regulatory RNA 1)

Score 0.1 to 0.3 (7):
NRAS ERBB2 ERBB3 ETS1 MYC LMNA WRN

Score below 0.1, mostly text-mined (79):
GSTM1, MMP9, CCND1, EGFR, IL10, MMP13, XRCC4, NAT2, BMI1, BSG, CAV1, CD5, CDC20, CDK4, CDKN1A, CDKN1B, CDKN2B, CPB2, CTNNB1, CYP2A6, DAPK1, DCN, E2F1, TYMP, ERCC6,
FAT1, FHIT, FOXM1, FRG1, GP1BA, GSTM3, GSTP1, GSTT1, HMOX1, TNC, IGF1R, IGF2, IL1B, IL4, CXCL8, ITGA2, LGALS9, LOXL2, MAP2, MMP3, MMP7, MRC1, NFKB1, PCBP2, PLAU,
PLG, POU5F1, PTH1R, S100A2, SDC1, CXCL12, SNAI1, TLR4, TP73, UPP1, VHL, VIM, XRCC1, XRCC2, XRCC3, RECK, IFITM1, DLEU1, AGR2, POSTN, HBP1, WWOX, NANOG, GRHL2, C6orf141,
LTO1, MIR99A, MIR375, H3P10
